Organism: Homo sapiens
Source: Enrichr library Rare Diseases AutoRIF ARCHS4 Predictions
Set type: genes associated with a disease
Resource: https://amp.pharm.mssm.edu/geneshot/

Genes (200):
KNG1, PROC, PON1, MAT1A, SLC2A2, SBF1, AGXT, UROC1, SLC12A4, BCL3, USP19, PPP6R2, OGDH, SELENOP, ARHGEF10L, CFHR2, SRCAP, CD81, C3, GAA, SOCS3, ASGR2, NUCB1, TMPRSS6, ORM1,
CYP2D6, TDO2, TAOK2, RP11-958N24.1, SEC16B, C8A, ATRN, RBP4, ITIH4, TNS2, RHOB, APOC1, CYP2E1, NAGLU, ARHGEF2, EPHX1, EPAS1, LDHD, ZSWIM8, F9, CFHR3, HPR, PPP1R12C, SAA4, PGLYRP2,
FOXO4, AGPAT3, TMEM63B, CFHR5, SERPING1, GRAMD1A, SLC22A1, CLPTM1, EXOC7, SLC22A7, CIC, PLGLB2, C3P1, ADH6, ADD1, ZFYVE26, AKR1C4, C1S, AGT, SERPINA1, SLC66A2, SDS, MAN2C1, HGFAC, NCOR2,
TMEM127, ITIH1, POR, C4BPA, GLUD1, ALDH2, AOX1, C8G, APOC4-APOC2, HDAC5, ATN1, MYO18A, C9, HPX, FTCD, SLC25A47, RGN, ARHGAP31, NFE2L1, ZNF865, MAOB, ZC3H7B, LTBP3, UGT2B7, GAK,
PLG, CYP4A11, ADH1B, CTSF, SPTBN1, CFH, ADH4, TBC1D9B, SNRNP70, ARG1, KLF9, MLXIPL, FGA, OGFR, ACADVL, CYP2C9, MGAT1, ANAPC2, DOT1L, PDE4DIP, G6PC1, MBL2, NUMA1, H6PD, CDC42BPB,
SPSB1, ARL8A, PLEKHM2, C4A, PHRF1, SUPT6H, HPN, TNIP1, CPB2, AFM, C1R, C2, ANGPTL3, ORM2, SLC38A3, BTBD2, HSD17B6, PAH, FOSL2, GRINA, LRP1, PC, F11, DPYS, DCAF8,
GYS2, SERPINF2, MST1, ADH1A, ARHGEF11, CYP2C8, CFB, FCN2, LAMB2, ACSM5, AFF4, MGRN1, MTND4P20, C6, TPCN1, VTN, APOE, RP5-966M1.6, F12, PFKFB3, PRKACA, SGSM2, HAO1, SDF4, RXRA,
C8B, ACAP3, SLCO1B1, FGL1, AKAP8L, SAMD4A, SCARB1, FURIN, PRODH2, TMT1A, DENND5A, TOM1, FGB, MAPKAPK2, C4B, APOA5, GADD45G, F7, SLC38A10, GLYCTK, C1RL, ASPG, ALDH4A1, RALGDS, APCS

Gene set: Hypothalamic dysfunction
